detoxification of zinc ion
Arabidopsis thaliana, Gene Ontology annotations

Any process that reduces or removes the toxicity of zinc ion. These include transport of zinc away from sensitive areas and to compartments or complexes whose purpose is sequestration of zinc ion.

Identifier: GO:0010312
Parent terms: is a detoxification of inorganic compound; part of stress response to zinc ion
Aspect: biological process
Evidence codes: IBA biological aspect of ancestor; IMP mutant phenotype

Genes annotated directly (2):
- MTPA2 (metal tolerance protein A2): acts upstream of or within, IMP PMID:16709200
- HMA1 (heavy metal atpase 1): involved in, IMP PMID:19207208; IBA
